RNA polymerase III transcription pathway
Homo sapiens, Rat Genome Database Pathway Ontology annotations

The series of events governing the synthesis of transport/transfer RNA (tRNA) precursors, the small ribosomal rRNA and other small RNAs.

Identifier: PW:0000128
Parent terms: is a eukaryotic RNA polymerase transcription pathway
Child terms with annotated genes: tRNA maturation pathway (19)
Evidence codes: TAS traceable author statement

Genes annotated directly (39):
- POLR3E (RNA polymerase III subunit E): TAS PMID:12391170; TAS PMID:20890107
- BRF2 (BRF2 general transcription factor IIIB subunit): TAS PMID:20890107; TAS PMID:23031840
- SNAPC1 (small nuclear RNA activating complex polypeptide 1): TAS PMID:23031840
- POLR3A (RNA polymerase III subunit A): TAS PMID:12391170; TAS PMID:20890107
- MAF1 (MAF1 negative regulator of RNA polymerase III): TAS PMID:23031840; TAS PMID:23165150
- SNAPC2 (small nuclear RNA activating complex polypeptide 2): TAS PMID:23031840
- POLR3G (RNA polymerase III subunit G): TAS PMID:12391170; TAS PMID:20890107
- TBP (TATA-box binding protein): TAS PMID:20890107; TAS PMID:23031840
- POLR1C (RNA polymerase I and III subunit C): TAS PMID:12391170; TAS PMID:20890107
- POLR2L (RNA polymerase II, I and III subunit L): TAS PMID:12391170; TAS PMID:20890107
- POLR3C (RNA polymerase III subunit C): TAS PMID:12391170; TAS PMID:20890107
- CRCP (CGRP receptor component): TAS PMID:12391170
- SNAPC3 (small nuclear RNA activating complex polypeptide 3): TAS PMID:23031840
- POLR2E (RNA polymerase II, I and III subunit E): TAS PMID:12391170; TAS PMID:20890107
- SUB1 (SUB1 regulator of transcription): TAS PMID:23128323; TAS PMID:23165150
- POLR3H (RNA polymerase III subunit H): TAS PMID:12391170; TAS PMID:20890107
- GTF3A (general transcription factor IIIA): TAS PMID:23031840
- GTF3C6 (general transcription factor IIIC subunit 6): TAS PMID:23031840
- SNAPC5 (small nuclear RNA activating complex polypeptide 5): TAS PMID:23031840
- POLR2K (RNA polymerase II, I and III subunit K): TAS PMID:12391170; TAS PMID:20890107
- POLR3GL (RNA polymerase III subunit GL): TAS PMID:20890107
- GTF3C2 (general transcription factor IIIC subunit 2): TAS PMID:23031840
- POLR2F (RNA polymerase II, I and III subunit F): TAS PMID:12391170; TAS PMID:20890107
- POLR3F (RNA polymerase III subunit F): TAS PMID:12391170; TAS PMID:20890107
- BRF1 (BRF1 general transcription factor IIIB subunit): TAS PMID:20890107; TAS PMID:23031840
- GTF3C3 (general transcription factor IIIC subunit 3): TAS PMID:23031840
- RB1 (RB transcriptional corepressor 1): TAS PMID:23063750
- POLR1D (RNA polymerase I and III subunit D): TAS PMID:12391170; TAS PMID:20890107
- GTF3C1 (general transcription factor IIIC subunit 1): TAS PMID:23031840
- POLR3K (RNA polymerase III subunit K): TAS PMID:12391170; TAS PMID:20890107
- POU2F1 (POU class 2 homeobox 1): TAS PMID:20890107
- ZNF143 (zinc finger protein 143): TAS PMID:20890107
- POLR3D (RNA polymerase III subunit D): TAS PMID:12391170; TAS PMID:20890107
- POLR3B (RNA polymerase III subunit B): TAS PMID:12391170; TAS PMID:20890107
- SNAPC4 (small nuclear RNA activating complex polypeptide 4): TAS PMID:23031840
- GTF3C5 (general transcription factor IIIC subunit 5): TAS PMID:23031840
- BDP1 (BDP1 general transcription factor IIIB subunit): TAS PMID:20890107; TAS PMID:23031840
- POLR2H (RNA polymerase II, I and III subunit H): TAS PMID:12391170; TAS PMID:20890107
- GTF3C4 (general transcription factor IIIC subunit 4): TAS PMID:23031840

Further genes annotated to more specific terms (19):
- CLP1 (cleavage factor polyribonucleotide kinase subunit 1)
- ELAC1 (elaC ribonuclease Z 1)
- ELAC2 (elaC ribonuclease Z 2)
- POP1 (POP1 ribonuclease P/MRP subunit)
- POP4 (POP4 ribonuclease P/MRP subunit)
- POP5 (POP5 ribonuclease P/MRP subunit)
- POP7 (POP7 ribonuclease P/MRP subunit)
- RPP14 (ribonuclease P/MRP subunit p14)
- RPP21 (ribonuclease P subunit p21)
- RPP25 (ribonuclease P/MRP subunit p25)
- RPP30 (ribonuclease P/MRP subunit p30)
- RPP38 (ribonuclease P/MRP subunit p38)
- RPP40 (ribonuclease P/MRP subunit p40)
- RTCB (RNA 2',3'-cyclic phosphate and 5'-OH ligase)
- SSB (small RNA binding exonuclease protection factor La)
- TSEN15 (tRNA splicing endonuclease subunit 15)
- TSEN2 (tRNA splicing endonuclease subunit 2)
- TSEN34 (tRNA splicing endonuclease subunit 34)
- TSEN54 (tRNA splicing endonuclease subunit 54)
